Transcription factor: ZNF784 (zinc finger protein 784)
Species: Homo sapiens
Database: ChEA3 tissue library, skin
Content: genes co-expressed with the factor in samples of this tissue

Co-expressed genes (300):
NEURL2, KRTAP15-1, RP11-431K24.2, ANKRD33, IL6STP1, CYP2A13, ETF1P3, VDAC1P11, H2BP1, PXT1, RP11-700P18.1, CBX8, EIF4A2P4, ZBTB45P1, RBKS, ZNHIT2, AC007041.2, ALKBH6, RING1, C19orf73, HSPBP1, COMTD1, ZGPAT, MYO1H, AURKAP1,
AGAP2, RP11-570P14.1, VSTM2L, RP11-136C24.3, BRMS1, BNIP3P1, DNAJB12, RPL24P4, TMUB1, DEDD2, MYL12BP1, MPDU1, RNF215, RP11-864I4.1, RTL1, PDIA3P1, NOSIP, PTPA, ISOC2, LRRC14, ZNRD2, FAM81A, C9orf43, ZNF324B, KDF1,
SPEF1, FOXD2, FABP6, CTDNEP1, FAM3A, DYNLT4, SQSTM1P1, PRCC, PUSL1, NAA10, CTD-2550O8.5, ZNF787, POP7, RP11-717K11.2, MRPL41, MRPL28, TXNL4A, TSSC4, B4GALT2, RP11-747H12.4, H4C7, KCTD9P4, RP11-61N20.3, BTBD6, AKR7A2,
MZT2B, DNAI7, NT5C, SLC2A4RG, RP11-321E8.8, YDJC, CCDC74B, ZSCAN23, BAX, CFAP144, MVB12A, GTPBP6, SNRPCP3, RPUSD1, ARSDP1, RP11-132M7.2, OR13E1P, H2AC15, VN1R51P, YBEY, MRPS34, PEX14, INSL5, C20orf96, MTCO1P7,
CHLSN, PLPPR2, TEX26, ECI1, PPP1R14B, YBX1P7, RP11-483M24.2, MRM1, UBE2M, SF3A3P1, ZNF174, EMD, KRT18P60, MTND4LP24, RP11-342A23.1, CTC-325H20.7, RP11-1396O13.22, PIGZ, C10orf55, FAM181A, CCNO, CCNI2, ZNF282, MTCO3P28, OVCA2,
MRPL12, TUSC2, INKA1, DOHH, RP11-747H12.7, ZNF8-ERVK3-1, SSBP4, RP11-308D16.1, RPL18A, RP5-926E3.1, RITA1, PPDPF, RP11-12D5.5, AGR3, RP11-460N20.4, ZNF736P11Y, WASHC2FP, RNF167, RP11-11A9.1, PDAP1, CHD5, PRELID1, CTD-2020P22.1, TTC29, CIMAP3,
HOMER3, ABCF2, CFAP90, RP11-467J12.4, INO80E, COMMD7, APOBEC4, ADISSP, TRIR, ZMYND19, PCYT2, CRH, C11orf97, DYNC2I2, RIIAD1, SHF, WASH7P, SLC25A39, LRRC9, POLDIP2, TNFRSF12A, STUB1, CCDC124, CCDC61, CTC-303L1.1,
TEKT1, RP11-259G18.1, CFAP96, SLC25A10, C1orf35, SLC16A12, RPL27A, ARF5, DYNLRB2, ARL6IP4, BOLA2B, AP2S1, NDUFS7, SUPT4H1, OR7E47P, SGTA, HEBP1, SHARPIN, CRISP2, RP11-728K20.1, AC073109.2, IRAK1, RHOD, ROPN1L, FRMPD2B,
AURKAIP1, TSR3, MCAT, ZNF688, ZNF214, PHLDA3, DNALI1, NACAD, SFTPA2, ZIC1, ARL6IP1P1, MAP6, MZT2A, SCGB2A1, SLC66A2, SCAND1, AC073869.2, FANCE, FAM174C, LSM4, MON1A, NCBP2AS2, AGBL5, SMPD2, POLE4,
SPDYE19P, MANF, ANTKMT, ZNF887P, RNF126, RP13-383K5.4, ZFP3, SCAND3, SUGP1, DAW1, MAP2K2, DRC9, AKT1S1, MTATP6P11, ZNF205, RPS19BP1, STX5, GPX1, RP11-292B8.2, RP11-203L2.3, RAD17P1, HGH1, PRR7, CATSPERD, UBTD1,
KCTD17, TSEN34, C6orf118, ZNF219, C19orf33, DNAJB5P1, VTI1BP4, URM1, WDR24, HCG4, SNAPC2, RPLP2, ABHD16B, RPL28, HS1BP3, AC016772.4, RP4-665N4.4, DDRGK1, EMC6, RP11-756P10.7, ABTB1, SDHAF1, TSPAN17, HRAS, NFKBIL1,
SSNA1, MRPL53, ATP5F1D, AC087392.1, RPL3P13, TMEM141, AL365273.1, GUK1, ARRDC1, SNRPD2, ESRRA, ATAD3A, CCDC78, CHMP1A, RPS16, EIF4BP2, RUVBL2, C1orf122, RPS2P5, ARL8A, RPL13A, EIF3G, OR5K3, CAPNS1, FAU
